# acrosomal matrix (GO:0043159)

Organism: Mus musculus
Source: miEAA, GO Annotations indirect mature

microRNAs (3):
- mmu-miR-381-3p
- mmu-miR-539-3p
- mmu-miR-669f-3p
